Organism: Mus musculus
Source: miEAA, MNDR precursor

microRNAs (140):
- mmu-mir-1929
- mmu-mir-335
- mmu-mir-122
- mmu-mir-140
- mmu-mir-200b
- mmu-mir-29c
- mmu-mir-212
- mmu-mir-487b
- mmu-mir-675
- mmu-mir-133b
- mmu-mir-494
- mmu-mir-376b
- mmu-mir-181d
- mmu-mir-106b
- mmu-mir-130b
- mmu-mir-652
- mmu-mir-872
- mmu-let-7g
- mmu-mir-429
- mmu-mir-466i
- mmu-let-7f-1
- mmu-mir-129-1
- mmu-mir-98
- mmu-mir-29a
- mmu-mir-466d
- mmu-mir-130a
- mmu-mir-23b
- mmu-mir-326
- mmu-mir-341
- mmu-mir-34b
- mmu-mir-148b
- mmu-mir-204
- mmu-mir-139
- mmu-mir-361
- mmu-mir-125a
- mmu-mir-323
- mmu-mir-467b
- mmu-mir-100
- mmu-mir-369
- mmu-mir-138-1
- mmu-mir-425
- mmu-mir-210
- mmu-mir-1249
- mmu-mir-191
- mmu-mir-24-2
- mmu-mir-488
- mmu-mir-148a
- mmu-mir-26b
- mmu-let-7a-2
- mmu-mir-380
- mmu-mir-150
- mmu-mir-668
- mmu-mir-467e
- mmu-mir-331
- mmu-mir-433
- mmu-mir-1839
- mmu-mir-448
- mmu-mir-337
- mmu-mir-211
- mmu-mir-582
- mmu-mir-27b
- mmu-mir-374c
- mmu-mir-328
- mmu-mir-149
- mmu-mir-32
- mmu-mir-144
- mmu-mir-200a
- mmu-mir-99a
- mmu-mir-744
- mmu-mir-31
- mmu-mir-667
- mmu-mir-434
- mmu-mir-222
- mmu-mir-106a
- mmu-mir-693
- mmu-mir-218-2
- mmu-let-7i
- mmu-mir-141
- mmu-mir-877
- mmu-mir-154
- mmu-mir-1298
- mmu-mir-455
- mmu-mir-376c
- mmu-mir-669h
- mmu-mir-34a
- mmu-mir-22
- mmu-mir-30b
- mmu-mir-384
- mmu-mir-350
- mmu-mir-574
- mmu-mir-382
- mmu-mir-200c
- mmu-mir-381
- mmu-mir-184
- mmu-mir-503
- mmu-mir-33
- mmu-let-7b
- mmu-mir-345
- mmu-mir-590
- mmu-mir-23a
- mmu-mir-21a
- mmu-mir-375
- mmu-mir-330
- mmu-mir-760
- mmu-mir-137
- mmu-mir-377
- mmu-mir-185
- mmu-mir-221
- mmu-mir-30e
- mmu-mir-135b
- mmu-let-7d
- mmu-mir-376a
- mmu-mir-485
- mmu-mir-302a
- mmu-mir-532
- mmu-mir-1894
- mmu-mir-30d
- mmu-mir-129-2
- mmu-mir-132
- mmu-mir-192
- mmu-mir-34c
- mmu-mir-431
- mmu-mir-544
- mmu-mir-543
- mmu-mir-301a
- mmu-mir-338
- mmu-mir-511
- mmu-mir-541
- mmu-mir-107
- mmu-mir-300
- mmu-mir-883b
- mmu-mir-411
- mmu-mir-127
- mmu-let-7e
- mmu-mir-299b
- mmu-mir-551b
- mmu-mir-181c
- mmu-mir-30a
- mmu-mir-409
- mmu-mir-491

microRNA set: Seizures
